Disease: ovarian dysgenesis 5
Species: Mus musculus
Database: Alliance of Genome Resources disease annotations
Description: A 46 XX gonadal dysgenesis that has material basis in homozygous mutation in the SOHLH1 gene on chromosome 9q34.
Identifier: DOID:0080497
Synonyms: ODG5
Parent terms: is a autosomal recessive disease; is a 46 XX gonadal dysgenesis
Evidence codes: IEA electronic annotation

Associated genes (1):
- Sohlh1 (spermatogenesis and oogenesis specific basic helix-loop-helix 1): implicated via orthology, IEA based on SOHLH1 (Hsa)
